Organism: Drosophila melanogaster
Source: FlyBase phenotype annotations (phenotypic class, or the anatomical structure affected)

Genes whose perturbation gives this phenotype (20):
- Rx (Retinal Homeobox): Rx<10155> (embryonic stage) PMID:27455861; Rx<10155> (somatic clone, third instar larval stage) PMID:27455861
- hbn (homeobrain): hbn<15227> (absent, embryonic stage) PMID:33993980
- 26D19: 26D19<26D19> (somatic clone) PMID:12571111
- 29B70: 29B70<29B70> (somatic clone) PMID:12571111
- mbm: mbm<N337> (female) PMID:15375215
- Dscam1 (Down syndrome cell adhesion molecule 1): Dscam1<21> (somatic clone) PMID:15339649; Dscam1<23> (somatic clone) PMID:15339649
- Ptp69D (Protein tyrosine phosphatase 69D): Ptp69D<18> (larval stage) PMID:18356078
- shot (short stop): shot<6> (somatic clone) PMID:12571111; shot<7> (somatic clone) PMID:12571111; shot<8> (somatic clone) PMID:12571111
- stan (starry night): stan<MB> (somatic clone) PMID:12571111; stan<E59> (somatic clone) PMID:12571111
- Ptp10D (Protein tyrosine phosphatase 10D): Ptp10D<1> (third instar larval stage) PMID:18356078
- tll (tailless): tll<l49> PMID:17577205
- hrn: hrn<2> (somatic clone) PMID:12571111; hrn<1> (somatic clone) PMID:12571111
- amz: amz<1> (somatic clone) PMID:12571111
- kali: kali<1> (somatic clone) PMID:12571111
- Dhc64C (Dynein heavy chain 64C): Dhc64C<4-19> (somatic clone) PMID:11056531
- Lis-1 (Lissencephaly-1): Lis-1<G10.14> (somatic clone) PMID:11056531
- robl (roadblock): robl<MB> (somatic clone) PMID:12571111; robl<B> (somatic clone) PMID:12571111
- Atg1 (Autophagy-related 1): Atg1<25> (third instar larval stage) PMID:21589871; Atg1<3> (third instar larval stage) PMID:21589871
- wkp: wkp<1> (somatic clone) PMID:12571111
- chic (chickadee): chic<Δ29-33> (P-stage, somatic clone) PMID:32191286

Further genes annotated to more specific terms (8):
Prosap, Pen, mbr, bif, Mcm3, Klc, mbmC, Lar

Phenotype: embryonic/larval mushroom body
Mushroom body (MB) of the larva. It only has two lobes, medial and vertical, in contrast to the adult MB, which has five lobes (Lee et al., 1999). Both lobes are composed of gamma neurons, which are the only Kenyon cells (KCs) present in the newly hatched first instar (Kunz et al., 2012). MB neuroblasts continue to produce new KCs throughout the larval stages (Lee et al., 1999). These new KCs form layers in the larval MB peduncle and lobes, with four distinguishable layers present in the third instar (Kurusu et al., 2002). Three types of KCs can be identified in these layers: embryonic-born gamma type (surface layer), larval-born gamma type (outer and inner layers) and larval-born alpha'/beta' type (core layer) neurons (Kurusu et al., 2002). During the pupal stage, alpha/beta KCs are produced and the larval MB is remodeled into the adult MB (Lee et al., 1999).
Identifier: FBbt:00011929
Synonyms: larval mushroom body
Parent terms: is a mushroom body; part of larval protocerebrum; part of larval central brain
Child terms with annotated genes: calyx of larval mushroom body (8); spur of larval mushroom body (1); pedunculus of larval mushroom body (3); lobe system of larval mushroom body (3)
